GO term: amphisome membrane
Species: Mus musculus
Database: Gene Ontology annotations
Description: Any membrane that is part of an amphisome.
Identifier: GO:1904930
Parent terms: is a autophagosome membrane; part of amphisome
Aspect: cellular component
Evidence codes: IEA electronic annotation; ISO sequence orthology

Genes annotated directly (1):
- Chmp4b (charged multivesicular body protein 4B): located in, ISO

Genes annotated directly: located in, IEA; ISO (9):
Chmp1a, Chmp1b, Chmp2a, Chmp2b, Chmp3, Chmp4c, Chmp5, Chmp6, Chmp7
